Organism: Homo sapiens
Source: Harmonizome dataset Reactome Pathways
Set type: pathway
Association: protein-pathway associations from curated pathways
Measurement: association by literature curation

Genes (21):
- CDK1 (cyclin dependent kinase 1)
- EGF (epidermal growth factor)
- EGFR (epidermal growth factor receptor)
- GRB2 (growth factor receptor bound protein 2)
- HRAS (HRas proto-oncogene, GTPase)
- IL6 (interleukin 6)
- IL6R (interleukin 6 receptor)
- IL6ST (interleukin 6 cytokine family signal transducer)
- JAK1 (Janus kinase 1)
- JAK2 (Janus kinase 2)
- KRAS (KRas proto-oncogene, GTPase)
- MAP2K1 (mitogen-activated protein kinase kinase 1)
- MAP2K2 (mitogen-activated protein kinase kinase 2)
- MAPK1 (mitogen-activated protein kinase 1)
- MAPK3 (mitogen-activated protein kinase 3)
- NRAS (NRAS proto-oncogene, GTPase)
- PTPN11 (protein tyrosine phosphatase non-receptor type 11)
- RAF1 (Raf-1 proto-oncogene, serine/threonine kinase)
- SOS1 (SOS Ras/Rac guanine nucleotide exchange factor 1)
- TYK2 (tyrosine kinase 2)
- YWHAB (tyrosine 3-monooxygenase/tryptophan 5-monooxygenase activation protein beta)

Gene list: GRB2 events in EGFR signaling
Link: http://www.reactome.org/PathwayBrowser/#/R-HSA-179812
